DG(18:2n6/0:0/20:4n6)
Homo sapiens, Harmonizome dataset HMDB Metabolites of Enzymes

Link: http://www.hmdb.ca/metabolites/HMDB56286
Set type: metabolite
Association: protein-metabolite associations by manual literature curation
Measurement: association by literature curation

Genes (108):
PLEKHM1 ROCK2 RASSF1 LPL STAC3 PCYT1A PLCD1 PNLIP DGAT1 LIPE CDS2 PLCG1 PLEKHM3 PLCH1 CDC42BPA MYO9B PRKD1 ROCK1 CHPT1 DGKQ LIPF AWAT1 DEF8 CDC42BPG PITPNM1
PLCD4 LIPC PLCZ1 ARHGAP45 AWAT2 PNLIPRP1 DGAT2L6 RASGRP4 KSR1 RAF1 DGKB PLCE1 UNC13A BRAF DGKH PRKCG RASGRP2 SGMS1 DAGLA PLCB1 PNLIPRP3 PLPP2 DGKA CDS1 PRKD3
DGKG CEL ARAF CIT RAPGEF2 VAV2 PNPLA2 PRKCA GMIP PRKCE MOGAT3 PNLIPRP2 DGKE MOGAT2 AGK PNPLA3 PLCB2 LIPG PLPP1 PLCB4 ARHGAP29 PRKCZ SLC27A1 DGKK PLCH2
PLCB3 PLCG2 PRKCB GAL3ST1 DAGLB KSR2 PRKCI VAV3 UNC13C ARHGEF2 PLCD3 TRPC3 PRKCQ SGMS2 TRPC6 CDC42BPB TRPC7 ARHGEF28 PRKCH RASGRP1 DGAT2 DGKD PRKCD PLPP3 DGKI
MOGAT1 PGS1 PNPLA4 CDIPT PRKD2 UNC13B TNS2 AKAP13
